Organism: Mus musculus
Source: ChIP-Atlas target genes
Method: ChIP-seq peaks within 1 kb of the transcription start site, averaged over public experiments; at most 1,000 genes are listed

Genes ranked by mean peak score (1000):
Mdm2, Gtse1, Rab21, Rps27l, Trim32, Inka1, Lrrc56, Hras, Pltp, Slc30a5, Dhrs3, Mical3, Bbc3, Lrp1, Prkx, Jag2, Zscan25, Bbs2, Gne, Ntf5, Fermt1, Bcl9l, Gask1b, Vwa1, Pard6g,
Cd151, Flot2, Cbr2, Fam219b, Luzp1, Ankrd65, Sema6a, Scn4b, Pak6, Foxn1, Inpp5b, Agpat5, Sytl1, Phlda3, Rgs12, Rtkn, Cep164, Psapl1, Fxyd3, Dennd2c, Grhl3, Syne3, Cilk1, Pidd1, Mthfd1,
Sack1b, Axl, Pomt2, Gstz1, Pkp3, Dmkn, Gbe1, Tubb6, Hyal1, 1700016H13Rik, Birc2, Nudcd2, Hmmr, Traf4, Fzd6, Rpl36al, Mgat2, Rapgefl1, Ankk1, Hspa4l, Mbd6, Emd, Slc35e1, Ckap2, Mark4,
Nucks1, Rabgef1, Thyn1, Acad8, Reep4, Cdkl3, Orm1, Pomp, H2bc22, H2ac22, Utp20, Lmo7, Dgka, Ldlrap1, Zfp607a, Napb, Cdkn1a, Atxn10, Ttc7b, Gpr161, Ap5b1, Fam162a, Mix23, Syt8, Ltb4r2,
Zfp1007, Rin1, Anln, Matcap2, Micall1, Hmgcll1, Xrcc1, Pinlyp, Eef2, Ddr1, Msmo1, Fdxacb1, Cfap68, Tmem40, Zfp385a, Tenm4, Asph, Gm9949, Adrb2, Itgb4, Fabp5, Tspan14, Tbc1d2, Serpinb5, Cd80,
Zxdb, Aox1, Orm3, Prkd2, Plekha1, Mif, Pmaip1, Arhgef16, S100a11, Homer3, Pak3, Dop1a, Zfp365, Dst, Sec24a, Lims1, S100a3, Tiam1, Smg9, Fbxw7, Tigd5, Eef1d, Tec, Chl1, Laptm4a,
Bax, Ghr, Ggt5, Tpp1, Golim4, Ctif, Krt5, Atg4d, Mob4, Gna15, Csf1, Srp72, Arhgef4, Stox2, Zfp750, Ubc, Krtap3-2, Gng14, Cpeb2, Rnf123, Mst1, Sgms1, C030006K11Rik, Slc39a4, Tbc1d8,
Atrip, Rps19, Zdhhc1, Fam167a, Akr1b10, Wdfy2, Incenp, Cmip, Marcksl1, Cnn2, 2900026A02Rik, Klc1, Dhx15, Unk, Smim20, Tnks2, Cabyr, Gja1, Lif, Mbd2, Cst3, Rnf144b, Itga3, Serpine1, Tecpr1,
Steap3, Or12j5, Ugt1a6a, Lypd8, Tepsin, Ndufaf8, Hivep2, Dkk3, Mgst3, Bcl2l11, Ccdc71, Cpped1, Tmem95, Tango2, Arvcf, Sh3tc2, Il6ra, Gabpb1, Vopp1, Sack1h, Slc37a2, Pierce1, Iqank1, Hoxc13, Bcas1,
Ugt1a6b, Eogt, Cyp2j9, Mmrn2, Mmp15, Lpar6, Irf1, A630095N17Rik, Kif18b, Nlrx1, Arhgdib, Smim15, Isy1, Tpt1, Padi3, Rapgef5, Irf6, Alox12, Wnt4, Arhgef10l, Ercc5, Cmbl, Adam28, Sprr2a2, Sprr2a1,
Svop, S100a16, Hprt1, Ezr, Fam168a, Tmc8, Tmc6, Slc35d1, Ifitm3, Cstb, Ttll9, Sprr2a3, Aph1b, Zfp248, Dynll2, Sspn, Saysd1, Ehd4, Cyp4f17, Crip2, Fzd10, Tut4, Ell3, Rpl7, Copg2,
Fth1, Urah, Gbp3, Tpm2, Btg1c, Slc25a3, Fgfr2, Fer, Ubb, Flcn, Llgl1, Asmt, Kcnj15, Ets1, Il1f10, Gins1, Atl2, Nsmaf, Prl8a1, Cimap2, Psrc1, Clptm1l, Sun1, Astl, Dsg3,
Mob2, Hpgds, Rflnb, Qki, Dcaf4, Adprs, Ctdspl, Pa2g4, Aldh4a1, Wdr46, Pfdn6, Utp23, Xdh, Abca12, Ano3, Shroom4, Sema4d, Thbs2, Gltp, Zfp871, Jade2, Plec, Trim7, Sbno1, Znrf3,
Pafah2, P2ry1, Eda2r, Rap2b, Ppia, Sorbs1, Rnase4, Ang, Scrib, Siva1, Tmprss12, Trp53inp1, Ostf1, Nmrk1, Pank1, Ifi202b, Top1mt, Dusp6, AI661453, Cimip3, Sema4a, Phykpl, Bdnf, Tent5a, Txnrd2,
Comt, Taf8, H4c14, Pcmt1, Hes6, Ccng1, Pxn, Procr, Zfp456, Anxa8, Papln, Eola1, Ppp2r3a, Cth, Rfx7, Map7, Lrp11, Hspb8, Wdr4, Perp, Mars2, Rmnd1, Dcph1, Snrnp48, Zmynd8,
Ccdc17, Traf7, Crim1, Hs3st6, Phlda1, Man2a2, Cast, Bbs5, Atosb, Cisd1, Esyt1, Sh3bgrl3, Sbsn, Det1, Capzb, Inka2, Mrpl40, Hira, Rdh10, Def6, Slco2a1, Slc34a1, Gpx1, Cep128, Frmd8,
Rab40c, Rnf14, Klf10, Calhm2, Parp11, F11r, Cd47, Nr3c1, Arhgap27, Tead3, Zfp219, Nudt18, Gm45521, Mllt11, Cdc42se1, Ppdpf, Sav1, Wdr35, Plcxd1, Creb5, Upk2, Sfi1, Pdk1, Hcar2, Fcrl1,
Egln1, Agrp, Zfp335, Tubb4b, Tulp4, Cd109, Il11, AW209491, Apobec1, Hrct1, Arhgap35, Etnk1, Skic8, Tmem165, Dhx32, L3mbtl3, Col17a1, Erdr1x, Ddias, Dynlt2a2, Dynlt2a3, Pgpep1, Tcte3, Trim63, Ifi203,
Septin9, Clca2, Gpc4, Poglut3, Ermardl1, Lama5, Edaradd, Zfand2b, Aen, Smcp, Nhsl3, Tcp11l2, Zfp263, B3gnt8, Zpbp2, Mapkapk3, Abhd4, Upp1, Spc25, Acp5, Yeats2, Hmga2, Cep126, Vps35, Orc6,
Skint8, Krt8, Wrnip1, Nfkb2, Man1a, Crebl2, Tmem41b, Lrrc1, Abr, Epha2, Lrch1, Ddit3, Ctnna3, Ly6a, Dusp3, Ldb1, Pop7, Hopx, Sun3, Fosl1, Wfs1, H1f5, Mr1, Birc6, Cybc1,
Ikbip, Apaf1, Csnk1g1, Sulf1, Sfr1, Clca4b, Erich1, Cers3, Slc14a1, Met, Ermard, Bcar1, Vamp4, Letm1, Mcph1, Stx16, Ermardl2, Gdf15, Vwa7, Oasl1, H2bc24, H2bc23, H2ac24, H2ac23, Triap1,
Gatc, Gss, Padi4, Kptn, 9130401M01Rik, Casp14, Alad, Fam53a, Lamb3, Klhdc7a, Syne1, Gadd45a, Tsga10, Cyb5a, Cercam, Ccdc181, Nedd8, Gmpr2, Fgf1, Ube2v2, Sp1, Ptp4a1, Gsta13, Tmx4, Thap12,
Narf, Vps33b, Snx29, Lnx1, Nprl3, Cwc22, Hmx2, H3c11, Efs, Nipal4, Rnase13, Rgs20, Arhgap12, Art3, Rbbp8nl, Ipmk, Rps29, Rb1, Slc16a13, Rcan1, Cdc42se2, Grhl2, Zfp692, Chordc1, Coro7,
Pofut4, Agap1, Casp6, Tafa5, Serpinb10, Ints10, Tnk2, Zfp850, Eed, Msh3, Mafb, Dhfr, Ggt6, Cst6, Slc25a28, Nhej1, Dglucy, Hes2, Barx2, Ttc23, Myo6, Dck, Itm2b, Knop1, Iqck,
Dhrs13, Trp73, Crnn, Cpsf4l, Mrgpre, Abhd12, Cryzl2, Stfa3, Dnajc19, Alyref2, Pebp1, Cobll1, Col18a1, Polr3g, Mblac2, Rbm43, Tk1, Afmid, Aig1, Nyx, Slc39a13, Vwa2, Naa38, Cyb5d1, Sesn2,
Wnt7b, Adnp, Ubr1, Rbpms, Btg2, Cndp2, Ccdc38, Guca2a, Vwa5a, Oxnad1, Dph3, Idh1, Spdye4b, Rbak, Smurf1, Atg4c, Marchf5, Zfp36l1, Tmem269, Ptprn2, Morc3, Cnnm4, Dyrk3, Tpst2, Upk3bl,
Tnfaip1, Ift20, Adgrg1, B230219D22Rik, P4ha1, Set, Osmr, Mab21l4, Map3k20, Ccdc9, Pikfyve, Rabggta, Clcn4, Hoxd11, Myo10, Sugct, Zbtb25, Zbtb1, Rnf122, Nudt1, Mrm2, Znhit3, Sft2d3, Osbpl1a, Zdhhc19,
Metap1d, Fbf1, Mndal, Lipn, Pak1ip1, Gm6712, Col16a1, Slco1a7, Nfe2l1, Tiam2, Serpina3i, Zfp442, Cbarp, Tet3, Nin, Rchy1, Plag1, Map4k4, Wdr91, Evpl, Dut, Utp25, Elp6, Ppm1d, Rasa3,
Ogdh, Mphosph10, Mcee, Hmox1, Gm5148, Rundc3a, Qrfp, Vcpkmt, Ptpre, Arhgap44, Tax1bp1, Prss22, Gm5165, Aasdh, Slc9d1, Dcun1d2, Phf10, Plekhm1, Slc25a25, Clcn3, Slc2a6, Pof1b, Ido1, Kplce, Zfp429,
Capg, Gramd2a, Dsc3, Prdm4, Slc2a9, Oacyl, Nrarp, Cacul1, 2810021J22Rik, Cav2, Slc67a1, Rab25, Ccdc182, Zbtb38, Retsat, Elmod3, Pacs1, Exoc4, Traf3ip2, Smarca2, Ctsb, Tmem121b, Bnc1, D630045J12Rik, Specc1,
Gpr87, Gm51425, Btbd8, Zranb1, Icam1, Ovol1, Hilpda, Mfhas1, E2f7, Srgap3, Srpk2, H2bc12, H2ac12, Slc6a13, Ube2q1, Nck1, Pskh1, Zfp563, Mcc, Slc25a35, Nt5dc3, Cbr3, Tamm41, Lmbr1l, Wasl,
Dis3l, Slc45a4, Cflar, Card10, Sf3a2, Plekhj1, Ddit4, Eps8, Apol8, Pdcd7, Krt14, Prepl, Camkmt, Acp3, Atp10d, Capn1, Eea1, Tmigd1, Heatr6, Zfp939, Ice1, Lrrc8a, Ercc1, Htra1, Tmem42,
S100a2, Sct, Zfp784, Park7, Ccnd2, Snrpa, BC024978, Esrp2, Zfp937, Elmod2, Zfp64, Dux, Defb14, Slc27a1, Atxn7l3b, Slc12a4, Cbfa2t2, Ckmt1, Prmt2ip, Zbtb5, Cse1l, Fxr1, Ttc13, Arv1, Smarcc2,
Prss23, Pofut2, Scarb2, Mat2a, Gtf2e2, Hmx1, Llph, Ctc1, Cnot6, Tbcb, Polr2i, Bok, Klra2, Pdia4, Adig, Degs1, Ackr3, Zfp960, Mccc1, Mvb12b, Cdc23, Il1r2, Sdc4, Nhs, Psma3,
G3bp2, Eif4a3, Prl2c2, Dnajb3, Tmprss13, Calm2, Sox15, Syde2, Slc27a3, Palld, Art4, Abhd14a, Zfp97, Pum1, Ctsl, Aurkb, Armh3, Adipor1, Cldn4, Ctnnal1, H2bc4, H2ac6, Psmd12, Batf3, Rexo2,
Ahcy, Grip1, Hjurp, Chst15, A730008H23Rik, Uso1, Xpc, Lsm3, Mapkapk5, Ntn4, Sulf2, Exoc7, Cep63, Anapc13, Slc50a1, Prl8a9, Naa16, Trim13, Rimbp3, Cdh3, Cd160, Cerk, Nmt2, Adgrl1, Pcbp2,
Ark2n, Prrc1, Nap1l4, Shc3, Nfe2l2, Depdc7, Kmt2a, Idua, Dgkq, 4930550C14Rik, Samm50, H2bc13, H2ac13, Zfpm1, Sec62, Fam193b, Gm38396, Akap1, Ogt, 1110002E22Rik, Tm7sf3, Rpgrip1l, Fto, Zc3h12c, Prl8a6,
Glipr1, Prrg4, Olfm2, Mrpl15, Edrf1, Smim30, Lrp12, Pierce2, Ccpg1, Tnfaip8, Cds1, Lactb2, Sec61b, Rnf39, Alg2, Ss18l2, Slc33a1, Krabd5, Hbp1, Gpn3, Fam216a, Crebzf, Ppp2ca, Garin1b, Frmd6,
Fam89a, Pik3c2b, Rnpc3, Ndufb6, Tent4a, Or14a257, Dtymk, Vars1, D17H6S56E-5, Cdk6, Kdm5a, Ppil3, Nif3l1, Map3k9, Serpinb8, Pabpc1, Proc, Golga7, Aldh1l2, Esco2, Slc20a1, Serpinb6c, Prl2c4, Prl2c3, Eid1,
Riok2, Disc1, Cpa4, Tgif1, Six4, Ei24, Ak1, Clip4, Cdkn1b, Kpnb1, Dtnb, Serinc1, Tmem150a, Tfap2c, Itpr1, Slc25a42, Slc25a30, Sfn, Rai1, Klhl9, Rnaseh2b, Strn3, Plekha7, Srsf1, Mrps15

Factor: Trp63 (transformation related protein 63)
